# protein-macromolecule adaptor activity

Organism: Rattus norvegicus
Source: Gene Ontology annotations
Aspect: molecular function
Further genes annotated only to more specific terms: 685
Evidence codes: IBA biological aspect of ancestor; IDA direct assay; IEA electronic annotation; IMP mutant phenotype; IPI physical interaction; ISO sequence orthology; ISS sequence or structural similarity; NAS non-traceable author statement; TAS traceable author statement

An adaptor activity that brings together two or more macromolecules in contact, permitting those molecules to function in a coordinated way. The adaptor can bring together two proteins, or a protein and another macromolecule such as a lipid or a nucleic acid.

Genes annotated directly (26):
- Ank3 (ankyrin 3): enables, IDA PMID:17620337; IBA
- Arpc4 (actin related protein 2/3 complex, subunit 4): contributes to, ISO
- Ccdc134 (coiled-coil domain containing 134): enables, ISS; IBA; IEA; ISO
- Cnn3 (calponin 3): enables, NAS PMID:12564930
- Crk (CRK proto-oncogene, adaptor protein): enables, IMP PMID:8901553; IEA
- Cux1 (cut-like homeobox 1): enables, IPI with Golga5 PMID:15718469
- Golga5 (golgin A5): enables, IPI with Cux1 PMID:15718469; IBA
- Gphn (gephyrin): enables, TAS PMID:1319186; IEA; ISO
- Il1rap (interleukin 1 receptor accessory protein): enables, TAS PMID:8964912
- Msn (moesin): enables, TAS PMID:12900915
- Nefh (neurofilament heavy chain): enables, IDA PMID:11034913
- Pex14 (peroxisomal biogenesis factor 14): enables, IDA (has input Pex5) PMID:19122147; ISS; IBA; IEA; 1 more
- Prkaa2 (protein kinase AMP-activated catalytic subunit alpha 2): enables, IDA PMID:15695819
- Rabac1 (Rab acceptor 1): enables, NAS PMID:9341137
- Rimbp2 (RIMS binding protein 2): enables, IDA PMID:31848688; IBA
- Serinc1 (serine incorporator 1): enables, IDA PMID:16120614
- Serinc2 (serine incorporator 2): enables, ISS
- Serinc5 (serine incorporator 5): enables, ISS
- Ssx2ip (SSX family member 2 interacting protein): enables, NAS PMID:12446711
- Strn3 (striatin 3): enables, ISS; IBA; IEA; ISO
- Stx1a (syntaxin 1A): enables, IPI with Myo5a PMID:16030255; IPI with Snap25 PMID:16030255; IPI with Vamp2 PMID:16030255
- Stxbp2 (syntaxin binding protein 2): enables, ISS (has input UniProtKB:O75558; has input UniProtKB:Q9BV40; has input UniProtKB:O00161; part of SNARE complex assembly; part of cytotoxic T cell degranulation); ISO
- Synpo2 (synaptopodin 2): enables, IMP PMID:23434281
- Tagln (transgelin): enables, TAS PMID:7954852
- Tnnt2 (troponin T2, cardiac type): enables, IDA PMID:16443664
- Xk (X-linked Kx blood group antigen, Kell and VPS13A binding protein): enables, ISS; IBA; ISO

Genes annotated directly: enables, IEA (8):
- AABR07031491.2
- Fscn1 (fascin actin-bundling protein 1)
- Fscn2 (fascin actin-bundling protein 2, retinal)
- Fscn3 (fascin actin-bundling protein 3)
- Haus8l2 (HAUS augmin-like complex, subunit 8 like 2)
- Linc00176 (long intergenic non-protein coding RNA 176)
- Mapre2 (microtubule-associated protein, RP/EB family, member 2)
- Zfp748 (zinc finger protein 748)

Genes annotated directly: enables, IEA; ISO (75):
- Aimp2 (aminoacyl tRNA synthetase complex-interacting multifunctional protein 2)
- Amfr (autocrine motility factor receptor)
- Arf6 (ARF GTPase 6)
- Atp1b1 (ATPase Na+/K+ transporting subunit beta 1)
- Bcl10 (BCL10, immune signaling adaptor)
- Bfar (bifunctional apoptosis regulator)
- Brd9 (bromodomain containing 9)
- Cachd1 (cache domain containing 1)
- Calr (calreticulin)
- Cd3e (CD3 epsilon subunit of T-cell receptor complex)
- Cep97 (centrosomal protein 97)
- Chpf2 (chondroitin polymerizing factor 2)
- Cnksr1 (connector enhancer of kinase suppressor of Ras 1)
- Cpt1a (carnitine palmitoyltransferase 1A)
- Ddx20 (DEAD-box helicase 20)
- Ddx6 (DEAD-box helicase 6)
- Dgcr8 (DGCR8 microprocessor complex subunit)
- Dvl2 (dishevelled segment polarity protein 2)
- Ecsit (ECSIT signaling integrator)
- Elof1 (elongation factor 1)
- Ercc2 (ERCC excision repair 2, TFIIH core complex helicase subunit)
- Fadd (Fas associated via death domain)
- Fam120a (family with sequence similarity 120 member A)
- Fbxw7 (F-box and WD repeat domain containing 7)
- Frey1 (Frey regulator of sperm-oocyte fusion 1)
- Frmd4a (FERM domain containing 4A)
- Gmeb1 (glucocorticoid modulatory element binding protein 1)
- Ice1 (interactor of little elongation complex ELL subunit 1)
- Insc (INSC, spindle orientation adaptor protein)
- Iqcb1 (IQ motif containing B1)
- Iqsec2 (IQ motif and Sec7 domain ArfGEF 2)
- Irs2 (insulin receptor substrate 2)
- Jchain (joining chain of multimeric IgA and IgM)
- Mlph (melanophilin)
- Morc3 (MORC family CW-type zinc finger 3)
- Morn3 (MORN repeat containing 3)
- Nck1 (NCK adaptor protein 1)
- Ncstn (nicastrin)
- Nefl (neurofilament light chain)
- Nlrp12 (NLR family, pyrin domain containing 12)
- Pak4 (p21 (RAC1) activated kinase 4)
- Pcm1 (pericentriolar material 1)
- Pdcd6 (programmed cell death 6)
- Ppp1r21 (protein phosphatase 1, regulatory subunit 21)
- Pptc7 (protein phosphatase targeting COQ7)
- Prpf31 (pre-mRNA processing factor 31)
- Pycard (PYD and CARD domain containing)
- Rad54b (RAD54 homolog B)
- Ranbp2 (RAN binding protein 2)
- Rapsn (receptor-associated protein of the synapse)
- Rbm33 (RNA binding motif protein 33)
- Rev1 (REV1, DNA directed polymerase)
- Sart3 (spliceosome associated factor 3, U4/U6 recycling protein)
- Sh2d1a (SH2 domain containing 1A)
- Slc35d3 (solute carrier family 35, member D3)
- Strn4 (striatin 4)
- Sufu (SUFU negative regulator of hedgehog signaling)
- Tasor (transcription activation suppressor)
- Tax1bp1 (Tax1 binding protein 1)
- Tcof1 (treacle ribosome biogenesis factor 1)
- Timm29 (translocase of inner mitochondrial membrane 29)
- Tomm70 (translocase of outer mitochondrial membrane 70)
- Tpgs1 (tubulin polyglutamylase complex subunit 1)
- Tpgs2 (tubulin polyglutamylase complex subunit 2)
- Traf1 (TNF receptor-associated factor 1)
- Traf2 (Tnf receptor-associated factor 2)
- Traf3ip3 (TRAF3 interacting protein 3)
- Trim17 (tripartite motif-containing 17)
- Trim6 (tripartite motif containing 6)
- Tulp3 (TUB like protein 3)
- Tyrobp (transmembrane immune signaling adaptor Tyrobp)
- Ubl7 (ubiquitin-like 7)
- Ulk4 (unc-51 like kinase 4)
- Wars1 (tryptophanyl-tRNA synthetase 1)
- Xrcc4 (X-ray repair cross complementing 4)

Genes annotated directly: enables, IBA (74):
Lin7b, Ranbp10, Cnksr2, Raph1, Ostcl1, Rad52, Ehd3, Wipi2, Dtl, LOC120099279, Itsn1, Sh2d2a, Ilk, Ipcef1, Sorbs2, Cd2ap, Sh2d4a, Sh3gl3, Sh3d19, Cep55, Eps15l1, Pex5, Erg28, Arpc5l, Cox7a1,
Ndc1, Sh2d7, Orc4, Pex5l, Patl1, Pex3, Becn2, Spryd3, Eps15, Snx17, Sh2d6, Pls3, Thoc5, Tex16, Grb7, Phax, Ehd1, Sh3gl1, Vps18, Sh3glb2, Cnksr3, Vps11, Mnat1, Sh3gl2, Epc2,
Reps2, Ranbp9, Apbb1ip, Patl2, Cox7a2, Strip2, Wdr45, Ehd2, Ca14, Epc1, Lin7a, Baiap2l1, Fga, Pfdn2, Arpc5, Nostrin, Sh3bgr, Lin7c, Sh3kbp1, Sh3glb1, Lcp2, Strn, Epc2l1, Eloc

Genes annotated directly: enables, ISO (100):
- Acad9 (acyl-CoA dehydrogenase family, member 9)
- Afdn (afadin, adherens junction formation factor)
- Ank2 (ankyrin 2)
- Aph1a (aph-1A gamma-secretase subunit)
- Aph1b (aph-1 homolog B, gamma secretase subunit)
- Arhgap26 (Rho GTPase activating protein 26)
- Arrb1 (arrestin, beta 1)
- Arrb2 (arrestin, beta 2)
- Atp1b2 (ATPase Na+/K+ transporting subunit beta 2)
- Atp1b3 (ATPase Na+/K+ transporting subunit beta 3)
- Bag3 (BAG cochaperone 3)
- Bbs4 (Bardet-Biedl syndrome 4)
- Bcl3 (BCL3, transcription coactivator)
- Cav1 (caveolin 1)
- Cav2 (caveolin 2)
- Cbx5 (chromobox 5)
- Cd247 (Cd247 molecule)
- Cdyl (chromodomain Y-like)
- Chic2 (cysteine-rich hydrophobic domain 2)
- Cntln (centlein)
- Col1a2 (collagen type I alpha 2 chain)
- Cox7a2l (cytochrome c oxidase subunit 7A2 like)
- Cradd (CARD and death domain containing adaptor protein)
- Csnk2b (casein kinase 2 beta)
- Cstpp1 (centriolar satellite-associated tubulin polyglutamylase complex regulator 1)
- Ddb1 (damage-specific DNA binding protein 1)
- Dvl3 (dishevelled segment polarity protein 3)
- Dync1li1 (dynein cytoplasmic 1 light intermediate chain 1)
- Ercc4 (ERCC excision repair 4, endonuclease catalytic subunit)
- Erlec1 (endoplasmic reticulum lectin 1)
- Exoc7 (exocyst complex component 7)
- Fkbp5 (FKBP prolyl isomerase 5)
- Fxyd2 (FXYD domain-containing ion transport regulator 2)
- Gatad2a (GATA zinc finger domain containing 2A)
- Grb10 (growth factor receptor bound protein 10)
- Grb2 (growth factor receptor bound protein 2)
- Hcfc1 (host cell factor C1)
- Ints4 (integrator complex subunit 4)
- Irgm (immunity-related GTPase M)
- Irgq (immunity-related GTPase Q)
- Irs1 (insulin receptor substrate 1)
- Kank1 (KN motif and ankyrin repeat domains 1)
- Kctd12 (potassium channel tetramerization domain containing 12)
- Kgd4 (alpha-ketoglutarate dehydrogenase subunit 4)
- Krtcap2 (keratinocyte associated protein 2)
- Lamp2 (lysosome associated membrane protein 2)
- Lrrc49 (leucine rich repeat containing 49)
- Lrrc7 (leucine rich repeat containing 7)
- Mad2l2 (mitotic arrest deficient 2 like 2)
- Magi1 (membrane associated guanylate kinase, WW and PDZ domain containing 1)
- Mavs (mitochondrial antiviral signaling protein)
- Mcur1 (mitochondrial calcium uniporter regulator 1)
- Men1 (menin 1)
- Micall1 (MICAL-like 1)
- Mims2 (mitochondrial inner membrane scaffold 2)
- Mis18a (MIS18 kinetochore protein A)
- Mlst8 (MTOR associated protein MLST8)
- Msl1 (MSL complex subunit 1)
- Myo1f (myosin IF)
- Nipsnap2 (nipsnap homolog 2)
- Nlrp3 (NLR family, pyrin domain containing 3)
- Nmd3 (NMD3 ribosome export adaptor)
- Nme4 (NME/NM23 nucleoside diphosphate kinase 4)
- Nolc1 (nucleolar and coiled-body phosphoprotein 1)
- Optn (optineurin)
- Pacsin2 (protein kinase C and casein kinase substrate in neurons 2)
- Pard6a (par-6 family cell polarity regulator alpha)
- Peli2 (pellino E3 ubiquitin protein ligase family member 2)
- Pold3 (DNA polymerase delta 3, accessory subunit)
- Poldip2 (DNA polymerase delta interacting protein 2)
- Ppp1r3c (protein phosphatase 1, regulatory subunit 3C)
- Ppp2r3a (protein phosphatase 2, regulatory subunit B'', alpha)
- Ppp4r2 (protein phosphatase 4, regulatory subunit 2)
- Rab11fip3 (RAB11 family interacting protein 3)
- Rab3a (RAB3A, member RAS oncogene family)
- Racgap1 (Rac GTPase-activating protein 1)
- Rapgef4 (Rap guanine nucleotide exchange factor 4)
- Rhou (ras homolog family member U)
- Rims2 (regulating synaptic membrane exocytosis 2)
- Rufy1 (RUN and FYVE domain containing 1)
- Sharpin (SHANK-associated RH domain interactor)
- Shc1 (SHC adaptor protein 1)
- Snapin (SNAP-associated protein)
- Spaca6 (sperm acrosome associated 6)
- Stap1 (signal transducing adaptor family member 1)
- Steep1 (STING1 ER exit protein 1)
- Tasor2 (transcription activation suppressor family member 2)
- Tcap (titin-cap)
- Tchh (trichohyalin)
- Tirap (TIR domain containing adaptor protein)
- Tjp2 (tight junction protein 2)
- Tma16 (translation machinery associated 16 homolog)
- Tmem70 (transmembrane protein 70)
- Tradd (TNFRSF1A-associated via death domain)
- Traf6 (TNF receptor associated factor 6)
- Trim32 (tripartite motif-containing 32)
- Trim5 (tripartite motif-containing 5)
- Ttc1 (tetratricopeptide repeat domain 1)
- Wdr73 (WD repeat domain 73)
- Zc3h18 (zinc finger CCCH-type containing 18)

Genes annotated directly: enables, ISS; IEA; ISO (5):
- Gas6 (growth arrest specific 6)
- Gorab (golgin, RAB6-interacting)
- Hspa8 (heat shock protein family A (Hsp70) member 8)
- Sqstm1 (sequestosome 1)
- Trim11 (tripartite motif-containing 11)

Genes annotated directly: enables, ISS; ISO (9):
Brca2, Rad50, Akirin2, Faf2, Mob4, Sike1, Slmap, Axin1, Prpf6

Genes annotated directly: enables, IBA; IEA; ISO (12):
- Becn1 (beclin 1)
- Chpf (chondroitin polymerizing factor)
- Ehd4 (EH-domain containing 4)
- Hcst (hematopoietic cell signal transducer)
- Hsh2d (hematopoietic SH2 domain containing)
- Ints6 (integrator complex subunit 6)
- Nufip1 (nuclear FMR1 interacting protein 1)
- Rptor (regulatory associated protein of MTOR, complex 1)
- Srrt (serrate, RNA effector molecule)
- Strip1 (striatin interacting protein 1)
- Tmem81 (transmembrane protein 81)
- Wipi1 (WD repeat domain, phosphoinositide interacting 1)

Genes annotated directly: enables, IBA; ISO (8):
Baiap2 Grb14 Nipsnap1 Ostc Plin1 Snx27 Spocd1 Trdn

Shown not to apply (1):
- Cox7a2l : enables, ISO

Identifier: GO:0030674
Synonyms: protein binding, bridging
Parent terms: is a molecular adaptor activity
Child terms with annotated genes: guanyl-nucleotide exchange factor adaptor activity (2); soluble NSF attachment protein activity (2); SNAP receptor activity (38); cytoskeletal adaptor activity (27); signaling adaptor activity (132); protein-membrane adaptor activity (66); ubiquitin-like protein reader activity (23); cargo adaptor activity (26); chromatin-protein adaptor activity (171); kinetochore adaptor activity (2); protein-RNA adaptor activity (38); molecular condensate scaffold activity (58); enzyme-substrate adaptor activity (177); autophagy cargo adaptor activity (4)
